Organism: Homo sapiens
Source: ChEA3 tissue library, breast
Content: genes co-expressed with the factor in samples of this tissue

Co-expressed genes (300):
RP11-192I24.1, RP11-460B17.1, RP11-744D14.1, AC006499.5, SKOR1, TBC1D3P2, AC013467.1, FERRY3, STK31, PGBDF, ZNF169, HMHB1, ANKRD62, OTUD7A, MAGEB3, APOL5, BPIFC, RP11-231P20.6, DRD5, ECEL1P1, MAGEA7P, TUBBP8, OR4K4P, CSH1, RP4-659I19.1,
DPP3P1, RP11-485B17.9, HMGA1P7, CELP, POM121L8P, RP11-272J7.6, CSH2, RP3-358H7.1, RP11-745K9.2, OR51A6P, OR51A9P, CTD-3051L14.13, TMEFF2, SERPINA13P, FAM231C, OR51C4P, CTB-60E11.12, TRAV22, RP11-586K12.5, AC092570.3, NANOS2, OR2T1, RP11-726G23.11, AC006499.4, IGKV1OR2-3,
IGHV3-57, KRT18P15, RP4-775D17.1, FAM166AP9, RP11-537I16.2, SNAI1P1, PSAPL1, GAPDHP49, ZYG11AP1, RP11-195F19.5, RP11-282M16.1, RP11-944L7.6, RP11-615J4.4, RPL35P9, PRR30, CTD-2183H9.7, ZNF534, CCDC42, AC018880.1, ARF4P3, KRT18P29, AQP7P3, RP11-63P12.2, CDX1, RP11-14J7.7,
CCND2P1, CTD-2224J9.7, RP11-145A3.4, HAUS1P3, CRYGC, VN1R7P, TVP23BP1, RP3-431A14.4, RP11-1315F8.2, AC009948.7, RP11-364B14.3, CH17-53B9.4, AVP, WFDC5, AC006509.4, RANP7, CPA1, MTCO2P31, RABAC1, IFIT1P1, DRD5P1, SMARCE1P2, WDR95P, OR4F21, BTF3L4P1,
GALP, CTD-2299I21.1, CT47A1, RP11-72M10.5, RPL14P5, RP3-468B3.4, ST13P6, FAM166AP2, RP11-374I15.1, RP11-326I11.1, CCDC120, TERF1P3, BTF3L4P4, CYP2C61P, RP11-598D12.4, MEF2AP1, AKNAD1, RP11-549A6.1, FCHO1, TGFBR3L, AQP7P4, DIPK1C, PLA2G2C, NHLH2, DNAH7,
OR52J2P, HSPA8P20, CLDN24, AC009303.3, PRDX3P2, RP11-529I21.2, RP11-323K10.1, MRTFA, RP11-244E17.1, GML, OR10G7, AC007016.3, AC019178.2, DYNLL1P4, GNPATP, RP11-244F12.1, RP11-157E21.2, THAP2, IGLV3-29, SERPINA9, SETP21, RP11-1006G14.5, CTC-463N11.1, RP11-421N10.1, OR5P4P,
CAMKMT, POM121L1P, PRR23D1, RP11-864N7.1, RP11-454P7.3, FAM90A13, AANAT, GPR32P1, SMIM43, PRR23D2, CRP, CLUHP4, PPIAP10, BRS3, IPMKP1, SIDT1, UNC119, SH3RF3, ELK2AP, CYP4F3, ALK, GOLGA8T, HNRNPA1P43, RRN3P2, KRTAP5-2,
SLCO1A2, OR4A8, TRBV4-2, SLC2A6, KRT84, PIK3IP1, AC002075.3, HPCAL4, RP13-565O16.2, TRIM53BP, CNGA4, PEX12, RP11-386I14.2, OPALIN, C10orf71, AOX3P, RP11-390M11.1, AC009477.7, MYT1L, OR5K1, NAA16, TRBV6-2, AC006033.22, RP11-407P15.1, RHO,
TMA16, RP11-1223D19.5, RP11-84H6.1, ELK2BP, HMGB3P10, KHDRBS2, REXO1L6P, RP11-382D8.5, OXT, KCNK17, OR4D11, OR2K2, CCDC163, PUDPP2, RP11-216N14.10, RPL23AP87, CTD-2008P7.6, LRRTM3, RAB1C, FTLP12, PSG8, MCCD1P1, IL17RA, RP11-690I21.1, AC092646.1,
MMP21, OSM, C22orf39, RP11-320N7.1, AC004066.2, CT55, KLHDC8A, C17orf75, ANGPTL5, DHH, RP11-424E7.3, POU5F1B, ELOCP18, PLK5, DLEU1, RP11-266L9.3, RP5-905H7.7, TRBV6-3, RP1-19N1.1, OXCT2P1, AIPL1, MED15P1, RP11-567G24.1, CYP11B1, CLXN,
VN2R17P, RGS16, PSTPIP1, CCDC32, U66059.29, AP000647.3, TOR2A, EEF1GP4, GPR84, LDLRAD2, OR10G4, RP11-380D15.2, RPS17P15, EI24P3, SLC47A2, RP11-793L10.1, BCAP31P2, OR4A40P, ZNF285, FP325317.1, SPACA9, FLACC1, RP11-350D23.4, AC009945.4, SP9,
ULK4, ITGA2B, ZDHHC15, CEP68, COL23A1, OR52W1, ZNF665, RP11-64K10.1, SLC9C2, CYP26C1, GNAO1, HNRNPA1P66, LAMB4, RP11-90H3.1, MOGAT3, EBLN1, RP11-762H8.2, TP53TG3, RP11-50O21.1, RGS12, NKX3-2, TRIM54, KIR2DP1, VSIG1, TP53TG3F

Transcription factor: ESRRB (estrogen related receptor beta)
